# NR0B1 (nuclear receptor subfamily 0 group B member 1)

Organism: Homo sapiens
Source: ChEA3, Enrichr query co-occurrence library
Content: the 300 genes that most often appear with the factor in gene lists submitted for enrichment analysis

Co-occurring genes (296):
CXXC1, EGR1, SOX2, KLF4, FOS, BHLHE40, NCOA3, SERPINB8, KIT, VSIG2, ANXA1, ZFP42, CXCL10, ZIC3, CCN2, LAMA1, TBX3, IGFBP3, KLF5, PPARG, AURKB, MYC, ATF3, CCND1, LEF1,
JUN, ADM, SGK1, NEFL, TINAGL1, PDGFRA, HOOK2, DDR2, TNC, WNT5A, CYP1B1, IGFBP2, GDF15, KLF2, SALL4, ACKR3, NANOG, MT2A, DKK1, MME, MEIS2, ESRRB, COLEC11, COL1A1, TXNIP,
ID3, ID2, SERPINE2, EPHA4, RGS4, CDKN1A, IL6, POU5F1, ALDH1A1, CEBPB, HAPLN1, VIM, TGFBI, OTX2, GJA1, STMN2, HSPB1, DLEC1, VCAN, PTGS2, SOX9, GATA4, CDH2, MEIS1, AKR1C3,
RGS2, ZIC2, ACTA2, EOMES, PCDHB16, NPY, H19, GPC4, CA2, APOE, SFRP1, EZH2, EGR2, PTP4A3, CCL2, NR5A2, MEF2C, PITX2, PCDH7, ESR1, CHEK2, OSER1, SPRY2, STC2, HMOX1,
EPAS1, ETV5, ID1, EDNRB, KDR, LRIG1, CALB2, PHLDA1, TFAP2C, FLRT3, TWIST1, SLC47A1, CXCR4, HEY1, LPAR1, ALPL, DUSP6, CPA4, SOCS2, NR5A1, BCL3, BAMBI, SERPINE1, BMP2, SLC7A11,
COL11A1, CDK6, GNG11, SMOC1, SLC6A15, SH3GL2, HOOK1, NUPR1, FZR1, NNAT, NPTX2, DLK1, MMP11, SNAI2, VEGFA, ACTC1, COL4A1, TMEM47, GATA3, SHISA2, MYBL2, CCN1, AKR1B1, FOXA1, RHOU,
NR4A1, BMP7, GBX2, TRIB3, PTN, SOX11, FST, SPARC, MYCN, THBS1, ASNS, IFITM1, PDPK1, NR4A2, SOX3, MYB, ETV4, CDH19, COL13A1, CYP26A1, LEFTY2, CSRP2, BMP4, ASS1, MITF,
DMRT1, PLPPR3, KIF1A, ANKRD1, NR3C1, ARHGDIB, ACOX2, POLR2D, LGALSL, CENPF, IGFBP7, ENC1, FOXA2, IER3, TFCP2L1, MSC, INHBB, WT1, ADH7, GATA6, LOX, UCHL1, PDK4, NELL2, PARM1,
SOX17, CACNA1A, CNTNAP2, RARB, TGIF1, EPHA2, CEMIP2, EFEMP1, TFPI, CDKN2A, NDRG1, NRIP1, COL9A2, HAND2, DUSP12, PRNP, REXO2, IRS2, CLGN, CKB, EPCAM, DPYSL3, BCHE, SALL1, FBN2,
LPL, BEX1, UPP1, ID4, CCDC3, CEBPD, MAFB, DHRS3, CADPS2, COL4A2, LGALS3, DPP4, TENM4, DPYSL2, NID2, SYT4, HMGCS1, COL5A2, BEX2, TUBB2B, SMAD7, PRDM14, COL3A1, MPPED2, FOSB,
TPM1, RUNX1, FANCA, FN1, FRZB, NRP1, FOXC1, NPRL3, SOAT2, MFAP4, NPPC, AP1S2, LGALS12, HOXB2, SLC2A1, SLIT2, ARID4A, FOSL1, GAD1, CAV1, LIMA1, SLC29A1, EEF1A2, STAT4, WFDC2,
SIX1, CLU, JAM2, RDH10, FRMD6, SPRY4, GLI2, ELAVL2, ALDH1A2, SMIM29, SULF1, CYP21A2, PDGFC, HSPB8, NRG1, AKAP12, FASN, GADD45G, PKP2, PBX1, TCEA3
